# BNC2 (basonuclin zinc finger protein 2)

Organism: Homo sapiens
Source: ChEA3 tissue library, muscle
Content: genes co-expressed with the factor in samples of this tissue

Co-expressed genes (300):
ZNF236, ASH1L, CPED1, CARINH, KMT2C, DIAPH2, ITIH6, NFIA, AF121897.4, MFSD1P1, CXCR6, RP11-216M21.1, PTPN14, ARID1B, LRRC37A2, SPATA31G1, SETBP1, PHC3, VPS13D, ZNF407, TNRC6A, AC002366.3, HOOK3, SPDYE16, DIP2C-AS1,
ZNF91, CTD-2265D6.2, FILIP1L, ZNF782, UBN2, UNC13C, ZBTB20, RALGAPA1, TMEM14EP, CRYBG3, CASTOR2, ATXN7, TSPYL6, SH3GL1P1, TTN, FAM193A, RP11-188C12.2, ZBTB16, NEB, KANSL1, NCOR1, ANKRD12, STAG3, AFF1, FHIP1A,
BICRAL, INO80D, RP11-274B21.1, RP11-793H13.12, RP11-8L18.3, N4BP2L2, CTD-2540L5.9, RC3H1, RPL18P10, ADGB, TAF1, ZBED6, INVS, TNRC6B, ZFHX4, HDAC4, IL5, POLR2J3, ELK4, FOXP2, ATG2B, MDN1, CEP350, PURA, SMG1P1,
TNRC6C, VCPIP1, DDX3P1, RP1-106C24.1, ATP8A2P2, GIGYF2, TAC4, QRSL1P3, ANKAR, BRD10, ZNF652, CLIP1, SETD2, UBR5, C6orf163, CIITA, ZC3H6, CTD-2146O16.1, KAT6B, SNRPGP4, ABCA5, DNAH1, MED13L, ABCA6, ANKMY1,
SHMT1P1, DNHD1, HSPBAP1, INO80, POLR2J2, VPS13C, PRDM2, RP11-213G2.3, RP11-568K15.1, EGLN3P1, WDR7, MPV17L, HERC2, ZFYVE26, GPATCH2L, PCDHGA6, NRDE2, RNF169, OTUD7B, KMT2A, ZNF573, CMYA5, SPDYE2, ZZEF1, FNIP1,
ARL17B, AKAP9, SMARCA2, SMG1P5, FBXL20, SPG11, PLEKHM3, INSR, ATXN1, GANC, RORA, PCDHGA5, NUTM2G, FLRT1, TCF7, PVRIG, DMD, AC069063.2, YBX1P3, AC096949.1, INPP5B, PDE4D, PCDHGA8, TTC23, RP11-665C16.1,
RREB1, ZNF101P2, ARL17A, HIVEP2, MKLN1, ACOX1, MED13, USP24, SPDYE10, GAPDHP39, CCDC7, LONP2, DENND4A, CTD-2553L13.7, MLANA, PLEKHM1P1, MARCHF6, BTBD18, MED28, ROCK2, CREBRF, RLIMP1, MDM4, KAT6A, MBD5,
GARIN6, SECISBP2, BLTP1, UBR2, PCDHGA9, TUT4, HECTD4, SOX6, GOLGA4, AC003989.4, SNX29, RFFL, HUWE1, HLA-DPB2, LRCH3, CROCCP3, ZNF814, RP11-289A15.1, BMS1P1, ZNF248, NPIPB4, RIF1, RYR3, PCNX1, MBNL1,
ZNF280D, BORCS5, FBXL4, RP11-775J23.2, PCDHGB8P, BCLAF3, VPS53, ESR2, HECTD1, HMCN2, VPS13A, ITGAD, CNOT4, CAMSAP2, RP11-390M11.1, STARD9, ZNF552, KIAA1217, VPS13B, RALGAPA2, CCDC66, RAB11FIP1P1, RP11-17E4.1, TAS2R30, CPLANE1,
KCNJ2, OR10AD1, USP34, ZCCHC2, MARF1, ABCA10, PER2, TRIP11, ADAM20, OBSCN, KIAA0825, FGD2, SORBS1, RP11-453N18.1, PKD1L1, CREBBP, ATRX, CH17-472G23.4, MYO9A, SENP6, CDK5RAP2, THADA, ICE1, ARHGEF12, USF3,
RBM15, UVSSA, FBXO32, ZEB1, ANKHD1, ZNF398, CCNL2P1, ZNF250, SYNPO2, DDI2, BRWD1, PRDX2P3, LRRC37B, MTND1P11, SHPRH, AP3B2, SCAF8, RP11-454F8.2, XRN1, DDX10P1, MLH3, KLF4P1, RP11-1023L17.1, GS1-115G20.2, RAX2,
AC008914.1, ARHGAP10, AC004076.7, PCM1, VTI1A, ZNF460, RP11-162G10.1, RP11-214J9.1, ZNF233, GAPVD1, TATDN2P3, SLC13A4, BAZ2B, SGK3, RP11-332O19.2, ZBTB38, AC093166.2, AL354822.1, SMG1P3, RP13-36G14.3, STAG3L5P, RP5-1073F15.1, USP40, PCNT, RP11-449L13.2
